Organism: Candida albicans SC5314
Source: Candida Genome Database phenotype annotations

Genes whose perturbation gives this phenotype (8):
- HOG1 (mitogen-activated protein kinase): null, homozygous diploid, classical genetics PMID:17804815; reduction of function, homozygous diploid, classical genetics PMID:37039635; reduction of function, homozygous diploid, classical genetics, in the presence of 2.5 uM 1NM-PP1 ATP analog for 1 h PMID:37039635; 1 more
- HST3 (NAD-dependent histone deacetylase): null, heterozygous diploid, classical genetics PMID:23417560
- ERG251 (Erg251p): null, homozygous diploid, classical genetics PMID:39078851
- BCY1 (cAMP-dependent protein kinase regulatory subunit): null, homozygous diploid, classical genetics PMID:39998251
- RTT109 (H3 histone acetyltransferase): null, homozygous diploid, classical genetics PMID:23417560
- TAF14 (TATA-binding protein-associated factor): null, homozygous diploid, classical genetics PMID:32320659
- YAF9 (Yaf9p): reduction of function, homozygous diploid, classical genetics PMID:38376217
- SSK2 (mitogen-activated protein kinase kinase kinase): null, homozygous diploid, classical genetics PMID:17804815

Phenotype: osmotic stress resistance: decreased (sodium chloride)
Parent terms: is a osmotic stress resistance: decreased
